Organism: Sus scrofa
Source: Gene Ontology annotations
Aspect: biological process
Evidence codes: IEA electronic annotation

Genes annotated directly (1):
- UMOD (uromodulin): involved in, IEA

Further genes annotated to more specific terms (1):
POU3F3

GO term: metanephric distal convoluted tubule development
The process whose specific outcome is the progression of the metanephric distal convoluted tubule over time, from its formation to the mature structure. The metanephric distal convoluted tubule is the first segment of the metanephric nephron lying just downstream from the loop of Henle, immediately after the macula densa. Among other functions, in humans it is responsible for the reabsorption of about 5% of filtered sodium via the thiazide-sensitive Na-Cl symporter.
Identifier: GO:0072221
Parent terms: is a distal convoluted tubule development; is a metanephric nephron tubule development; part of metanephric distal tubule development
Child terms with annotated genes: metanephric DCT cell differentiation (1)
